Set: Polysome
Species: Homo sapiens
Database: Enrichr library Jensen COMPARTMENTS
Set type: proteins located in a subcellular compartment
Resource: http://compartments.jensenlab.org/

Genes (40):
ABCF1, AGO1, AGO2, ATXN2, CALR, DAZL, DIS3L2, DRG1, EEF2, EIF2AK4, EIF2S1, EIF4B, EIF4G1, EIF4H, EPM2A, FMR1, FUS, FXR1, FXR2, GCN1, IMPACT, LARP4B, MCRS1, MSI1, MSI2,
NR0B1, NUFIP2, PIWIL1, PIWIL2, PSMA1, PSMA6, RPL10L, RPL7A, RPS3, RPS4X, RPS4Y1, RPS6, UNK, UPF2, YBX3
